Organism: Mus musculus
Source: miEAA, miRPathDB GO Biological process mature

microRNAs (8):
- mmu-miR-27a-5p
- mmu-miR-148a-3p
- mmu-miR-1960
- mmu-miR-148b-3p
- mmu-miR-152-3p
- mmu-miR-2861
- mmu-miR-135b-5p
- mmu-miR-135a-5p

microRNA set: positive regulation of cell population proliferation
